GO term: box C/D sno(s)RNA 3'-end processing
Species: Sus scrofa
Database: Gene Ontology annotations
Description: Any process involved in forming the mature 3' end of a box C/D RNA molecule.
Identifier: GO:0000494
Synonyms: box C/D RNA 3' end processing
Parent terms: is a sno(s)RNA 3'-end processing; is a box C/D sno(s)RNA processing
Aspect: biological process
Evidence codes: IBA biological aspect of ancestor; IEA electronic annotation

Genes annotated directly (3):
- FBL (fibrillarin): involved in, IBA
- FBLL1 (fibrillarin like rRNA 2'-O-methyltransferase 1): involved in, IBA
- LARP7 (La ribonucleoprotein 7, transcriptional regulator): involved in, IEA
